Disease: autosomal recessive cutis laxa type IIC
Species: Mus musculus
Database: Alliance of Genome Resources disease annotations
Description: An autosomal recessive cutis laxa type II classic type characterized by cardiovascular involvement that has material basis in homozygous mutation in the ATP6V1E1 gene on chromosome 22q11.
Identifier: DOID:0070140
Synonyms: ARCL2C; AUTOSOMAL RECESSIVE CUTIS LAXA TYPE 2C
Parent terms: is a autosomal recessive cutis laxa type II classic type
Evidence codes: IEA electronic annotation

Associated genes (1):
- Atp6v1e1 (ATPase, H+ transporting, lysosomal V1 subunit E1): implicated via orthology, IEA based on ATP6V1E1 (Hsa)
